# Lichenification and lichen simplex chronicus

Organism: Homo sapiens
Source: DisGeNET, all sources
Class: Disease or Syndrome

Score 0.1 to 0.3 (12):
CD28, CSTA, CTLA4, FLT4, HLA-DRA, LBR, NTRK1, TNFRSF1B, VEGFC, OSMR, GJC2, CARD14

UMLS: C0023654
